Relations of Homo sapiens PHF19 in curated interaction databases, through Pathway Commons

PHF19 interacts with ACTBL2 (IntAct/BioGRID) [PMID 28514442, 33961781]; AEBP2 (BioGRID) [PMID 24981860]; ATXN10 (IntAct) [PMID 32814053]; BAG4 (IntAct/BioGRID) [PMID 32296183]; BRK1 (IntAct) [PMID 32814053]; BTRC (BioGRID) [PMID 34129846]; CAMK1 (IntAct/BioGRID) [PMID 28514442, 33961781]; CHAMP1 (IntAct/BioGRID) [PMID 28514442, 33961781]; CSNK2A1 (IntAct/BioGRID) [PMID 32296183]; DCTN3 (BioGRID) [PMID 26186194]; DR1 (IntAct) [PMID 32814053]; DVL3 (IntAct/BioGRID) [PMID 32296183]; EED (IntAct/BioGRID) [PMID 21143197, 23104054, 24981860, 26496610, 27705803, 28514442 and 1 more]; EEF1D (IntAct) [PMID 32814053]; EPOP (IntAct/BioGRID) [PMID 24981860, 27705803, 33961781]; EZH1 (IntAct/BioGRID) [PMID 24981860, 27705803, 28514442, 33961781]; EZH2 (IntAct/BioGRID) [PMID 21143197, 23104054, 24457600, 24981860, 27634302, 27705803 and 4 more]; GAPDH (IntAct/BioGRID) [PMID 30021884]; GFAP (IntAct) [PMID 32814053]; GNA13 (BioGRID) [PMID 26186194]; GSTCD (IntAct/BioGRID) [PMID 28514442, 33961781]; GTF2B (IntAct) [PMID 32814053]; GTF2F1 (IntAct/BioGRID) [PMID 28514442, 33961781]; H3C1 (BioGRID) [PMID 23104054]; H3C10 (BioGRID) [PMID 23104054].
PHF19 interacts with H3C11 (BioGRID) [PMID 23104054]; H3C12 (BioGRID) [PMID 23104054]; H3C2 (BioGRID) [PMID 23104054]; H3C3 (BioGRID) [PMID 23104054]; H3C4 (BioGRID) [PMID 23104054]; H3C6 (BioGRID) [PMID 23104054]; H3C7 (BioGRID) [PMID 23104054]; H3C8 (BioGRID) [PMID 23104054]; HIC1 (BioGRID) [PMID 22315224]; HOMEZ (BioGRID) [PMID 32296183]; HOXB5 (IntAct/BioGRID) [PMID 32296183]; HRAS (BioGRID) [PMID 26186194]; IFI35 (BioGRID) [PMID 33961781]; INO80E (IntAct/BioGRID) [PMID 32296183]; JARID2 (BioGRID) [PMID 24981860]; KDM1A (IntAct/BioGRID) [PMID 23455924]; LCOR (IntAct/BioGRID) [PMID 24981860, 27705803]; LZTS2 (IntAct/BioGRID) [PMID 32296183]; MALSU1 (IntAct/BioGRID) [PMID 28514442]; MTF2 (BioGRID) [PMID 24981860]; MYCN (BioGRID) [PMID 35013218]; NDUFV2 (IntAct) [PMID 32814053]; NRBP2 (IntAct/BioGRID) [PMID 28514442, 33961781]; PCBP1 (IntAct/BioGRID) [PMID 27705803]; PDLIM5 (IntAct/BioGRID) [PMID 28514442, 33961781].
PHF19 interacts with PELP1 (IntAct/BioGRID) [PMID 28514442]; PHF1 (IntAct/BioGRID) [PMID 24981860, 27705803]; PICK1 (IntAct/BioGRID) [PMID 32296183]; POTEB3 (IntAct/BioGRID) [PMID 32296183]; PROCR (BioGRID) [PMID 26186194]; PSMC3 (IntAct/BioGRID) [PMID 28514442]; QRICH1 (BioGRID) [PMID 26186194]; RANGRF (BioGRID) [PMID 26186194]; RAP2A (BioGRID) [PMID 26186194]; RBBP4 (IntAct/BioGRID) [PMID 23104054, 27705803]; RBBP7 (IntAct/BioGRID) [PMID 23104054, 27705803, 33961781]; RBM5 (BioGRID) [PMID 26186194]; RCN2 (IntAct/BioGRID) [PMID 27705803]; RCOR3 (IntAct/BioGRID) [PMID 32296183]; SENP3 (IntAct/BioGRID) [PMID 28514442, 33961781]; SF1 (IntAct) [PMID 26420826]; SKIDA1 (BioGRID) [PMID 33961781]; SNIP1 (IntAct/BioGRID) [PMID 32296183]; SRC (BioGRID) [PMID 26186194]; SUV39H1 (IntAct/BioGRID) [PMID 23455924]; SUV39H2 (IntAct/BioGRID) [PMID 23455924]; SUZ12 (IntAct/BioGRID) [PMID 23104054, 24457600, 24981860, 27634302, 27705803, 28514442 and 1 more]; TEX10 (IntAct/BioGRID) [PMID 28514442, 33961781]; THAP1 (IntAct/BioGRID) [PMID 32296183]; THAP7 (IntAct/BioGRID) [PMID 32296183].
PHF19 interacts with TSPYL2 (IntAct/BioGRID) [PMID 32296183]; TUBA1C (IntAct/BioGRID) [PMID 27705803]; TUFM (IntAct/BioGRID) [PMID 27705803]; UBE2I (IntAct) [PMID 19549727]; UTRN (IntAct/BioGRID) [PMID 28514442]; YTHDC1 (IntAct/BioGRID) [PMID 32296183]; ZNF837 (IntAct/BioGRID) [PMID 32296183]; ZRANB1 (IntAct/BioGRID) [PMID 32296183].
PHF19 is in a complex with EED (IntAct/CORUM) [PMID 14681455, 21143197, 22315224, 33514705, 35800061]; EPOP (IntAct) [PMID 14681455, 33514705, 35800061]; EZH1 (IntAct) [PMID 14681455, 33514705, 35800061]; EZH2 (IntAct/CORUM) [PMID 14681455, 21143197, 22315224, 33514705, 35800061]; HIC1 (CORUM) [PMID 22315224]; LCOR (IntAct) [PMID 14681455, 33514705, 35800061]; RBBP4 (IntAct) [PMID 14681455, 33514705, 35800061]; RBBP7 (IntAct) [PMID 14681455, 33514705, 35800061]; SUZ12 (IntAct/CORUM) [PMID 14681455, 22315224, 33514705, 35800061].